microRNA set: MFN2
Species: Homo sapiens
Database: miEAA, NPInter mature

microRNAs (92):
hsa-miR-103a-2-5p, hsa-miR-106a-3p, hsa-miR-106b-3p, hsa-miR-107, hsa-miR-1182, hsa-miR-1197, hsa-miR-1208, hsa-miR-1227-3p, hsa-miR-1253, hsa-miR-125b-2-3p, hsa-miR-1302, hsa-miR-150-3p, hsa-miR-15a-3p, hsa-miR-15b-3p, hsa-miR-16-1-3p, hsa-miR-17-3p, hsa-miR-182-3p, hsa-miR-183-3p, hsa-miR-18a-3p, hsa-miR-1913, hsa-miR-193b-3p, hsa-miR-195-3p, hsa-miR-205-3p, hsa-miR-20a-3p, hsa-miR-20b-3p,
hsa-miR-2115-3p, hsa-miR-212-5p, hsa-miR-219a-5p, hsa-miR-221-3p, hsa-miR-296-3p, hsa-miR-302a-3p, hsa-miR-302b-3p, hsa-miR-302c-3p, hsa-miR-302d-3p, hsa-miR-302e, hsa-miR-30c-1-3p, hsa-miR-30c-2-3p, hsa-miR-3122, hsa-miR-3128, hsa-miR-3140-3p, hsa-miR-3169, hsa-miR-3185, hsa-miR-3187-3p, hsa-miR-324-3p, hsa-miR-326, hsa-miR-330-3p, hsa-miR-33a-3p, hsa-miR-33b-3p, hsa-miR-342-3p, hsa-miR-34a-3p,
hsa-miR-34c-5p, hsa-miR-3619-5p, hsa-miR-363-3p, hsa-miR-372-3p, hsa-miR-373-3p, hsa-miR-377-3p, hsa-miR-421, hsa-miR-424-3p, hsa-miR-4252, hsa-miR-4282, hsa-miR-4286, hsa-miR-4291, hsa-miR-4298, hsa-miR-4310, hsa-miR-449a, hsa-miR-449b-3p, hsa-miR-491-3p, hsa-miR-497-3p, hsa-miR-513a-3p, hsa-miR-519d-3p, hsa-miR-520a-3p, hsa-miR-520a-5p, hsa-miR-520b-3p, hsa-miR-520c-3p, hsa-miR-520d-3p,
hsa-miR-520d-5p, hsa-miR-520e-3p, hsa-miR-520f-3p, hsa-miR-526b-3p, hsa-miR-542-3p, hsa-miR-545-3p, hsa-miR-588, hsa-miR-590-3p, hsa-miR-592, hsa-miR-616-3p, hsa-miR-664a-3p, hsa-miR-6838-5p, hsa-miR-764, hsa-miR-766-3p, hsa-miR-888-3p, hsa-miR-92a-2-5p, hsa-miR-93-3p
